TG(18:0/20:3n6/18:3(6Z,9Z,12Z))
Homo sapiens, Harmonizome dataset HMDB Metabolites of Enzymes

Link: http://www.hmdb.ca/metabolites/HMDB45167
Set type: metabolite
Association: protein-metabolite associations by manual literature curation
Measurement: association by literature curation

Genes (34):
- CPT1B (carnitine palmitoyltransferase 1B)
- LIPE (lipase E, hormone sensitive type)
- CD36 (CD36 molecule (CD36 blood group))
- APOE (apolipoprotein E)
- PNLIP (pancreatic lipase)
- APOA1 (apolipoprotein A1)
- LPL (lipoprotein lipase)
- DGAT1 (diacylglycerol O-acyltransferase 1)
- MOGAT2 (monoacylglycerol O-acyltransferase 2)
- APOA5 (apolipoprotein A5)
- MOGAT1 (monoacylglycerol O-acyltransferase 1)
- PNPLA3 (patatin like domain 3, 1-acylglycerol-3-phosphate O-acyltransferase)
- PLB1 (phospholipase B1)
- PNPLA4 (patatin like domain 4, phospholipase and triacylglycerol lipase)
- DGAT2 (diacylglycerol O-acyltransferase 2)
- PNLIPRP2 (pancreatic lipase related protein 2 (gene/pseudogene))
- CPT2 (carnitine palmitoyltransferase 2)
- LIPC (lipase C, hepatic type)
- LIPG (lipase G, endothelial type)
- MTTP (microsomal triglyceride transfer protein)
- LIPF (lipase F, gastric type)
- MOGAT3 (monoacylglycerol O-acyltransferase 3)
- SLC27A1 (solute carrier family 27 member 1)
- PNLIPRP1 (pancreatic lipase related protein 1)
- APOC3 (apolipoprotein C3)
- APOB (apolipoprotein B)
- LIPA (lipase A, lysosomal acid type)
- P4HB (prolyl 4-hydroxylase subunit beta)
- MGLL (monoglyceride lipase)
- CES1 (carboxylesterase 1)
- CPT1A (carnitine palmitoyltransferase 1A)
- CEL (carboxyl ester lipase)
- APOA4 (apolipoprotein A4)
- CETP (cholesteryl ester transfer protein)
